GO term: glycinergic synapse
Species: Bos taurus
Database: Gene Ontology annotations
Description: A synapse that uses glycine as a neurotransmitter.
Identifier: GO:0098690
Parent terms: is a synapse
Aspect: cellular component
Evidence codes: IBA biological aspect of ancestor; IEA electronic annotation

Genes annotated directly (5):
- NLGN2 (neuroligin 2): is active in, IEA
- GLRA3 (glycine receptor alpha 3): is active in, IBA; IEA
- GLRA1 (glycine receptor alpha 1): is active in, IBA; IEA
- GLRB (glycine receptor beta): is active in, IBA; IEA
- GLRA4 (glycine receptor alpha 4): is active in, IEA
